Set: Childhood-Onset Schizophrenia
Species: Homo sapiens
Database: Enrichr library Rare Diseases AutoRIF Gene Lists
Set type: genes associated with a disease
Resource: https://amp.pharm.mssm.edu/geneshot/

Genes (278):
KCNB2, IGF1R, GRIN2A, FER, FAAH, MARS1, BABAM2, NPC1, GABRA2, RYR3, CNR1, GSK3B, SRI, WNK1, CA2, CHRFAM7A, CLDN5, DAO, MOK, G6PD, YWHAE, GRM4, NEUROD2, SNAP25, POLE,
ACE, IL1B, DBH, MAOA, TPH2, FOXP2, ASTN2, NGF, DRD4, TRIO, VRK2, PRTFDC1, PALM, IGFBP3, DRD3, RYR1, NEUROD1, CCS, ZNF804A, DLG1, PPCS, DLG4, TGM5, CHRNA4, GTF2IRD1,
DPYSL2, CHRNA7, ASL, PCDH11X, CIT, DISC1, LCN2, PRODH2, MAF, CHM, TPH1, FH, SLC1A3, AFP, PSEN1, YWHAQ, NLGN1, DLD, MAK, TBX1, DAOA, PGR, TMOD1, CPVL, DGCR8,
HTT, NDUFV2, IRS1, STX1A, VIP, RGS4, CACNB2, TIMP4, ITGA6, ATP1A3, PSD, TTBK1, LYNX1, CRP, ANKK1, TRH, FOS, PTPRG, FAU, EIF2B1, MMD, ASB11, POMC, MPG, UBC,
MAP2, BORA, PXDN, C2, NMS, ERBB2, ADARB1, SCD, SYNGAP1, STK11, MSC, NMI, YWHAZ, YWHAH, PGC, KIN, SCT, NR3C1, ARC, KMO, TNF, CIC, MTOR, TPM3, TAT,
MECP2, FES, BOK, KIDINS220, PIR, IL6, UPF3B, CHAD, CACNA1C, KL, EIF2B2, HDAC5, AIDA, SYP, DRD2, MTHFR, MPI, CHRNA2, HPRT1, NCAM1, EGF, F2, ATXN2, NOS1AP, NRG1,
CADM2, AKT1, STAR, BAD, CARS1, BCR, MARCO, GLA, PIK3C3, LOX, CPLX1, FXYD6, GABRB3, HOXA1, SLC39A13, KY, MLC1, F3, PTPRD, FXYD2, GH1, SYK, SERPING1, CRH, GSTM1,
VAMP1, GAD1, CXCR4, EFS, CA4, MAL, BTBD9, ERBB4, CAD, APOE, LARS1, ADAR, IGF1, COMT, NNT, STAU1, ST8SIA2, SRGAP3, AMPH, HRG, CNTNAP2, LMOD2, PABPC5, GAN, UPF3A,
GRIN1, NES, FXYD1, SMS, NPC2, ARHGEF1, SEZ6, RHO, DNMT1, CA1, CPLX2, PTS, HTR2C, CTNNA3, TNN, HBA1, RYR2, REN, GALE, ESR1, CAST, MUSK, HOOK1, APBA1, DNMT3B,
FYN, PRL, HLA-B, MMP3, DTNBP1, MMP9, SLC6A4, CHIA, LRG1, DNMT3A, DCD, MOS, GRIN2B, PENK, GPR153, HTR2A, HLA-DRB3, CHRNB2, PDF, GSTT1, IL1RN, CAPS, HP, NOS1, IMPA2,
HAAO, SCN1A, TEC, PRODH, AHR, DPT, DLGAP2, MYT1L, FKBP5, PRKN, BDNF, GRM3, CPLANE1, CCNY, HLA-DQB1, DBP, HLA-A, XBP1, TMOD2, DLGAP1, TG, GALC, RIOX2, FGA, PDLIM5,
CA3, PIP, DGCR6
